# fear response

Organism: Mus musculus
Source: Gene Ontology annotations
Aspect: biological process
Evidence codes: IDA direct assay; IEA electronic annotation; IMP mutant phenotype

The response of an organism to a perceived external threat.

Genes annotated directly (13):
- Adra2a (adrenergic receptor, alpha 2a): acts upstream of or within, IMP PMID:15105370
- Adrb1 (adrenergic receptor, beta 1): acts upstream of or within, IMP PMID:15066288
- Atp1a2 (ATPase, Na+/K+ transporting, alpha 2 polypeptide): acts upstream of or within, IMP PMID:21731499
- Atp1a3 (ATPase, Na+/K+ transporting, alpha 3 polypeptide): acts upstream of or within, IDA PMID:26463346; IMP PMID:26463346; IMP PMID:26501181
- Bdnf (brain derived neurotrophic factor): acts upstream of or within, IMP PMID:15249684
- Cacna1e (calcium channel, voltage-dependent, R type, alpha 1E subunit): acts upstream of or within, IMP PMID:10801976
- Comt (catechol-O-methyltransferase): acts upstream of or within, IMP PMID:22192380; IMP PMID:24509724
- Crhr1 (corticotropin releasing hormone receptor 1): involved in, IMP PMID:9655498
- Dbh (dopamine beta hydroxylase): acts upstream of or within, IMP PMID:15066288
- Drd4 (dopamine receptor D4): acts upstream of or within, IMP PMID:11860516 | involved in, IEA
- Ext1 (exostosin glycosyltransferase 1): acts upstream of or within, IMP (part of behavior) PMID:22411800
- Grin2b (glutamate receptor, ionotropic, NMDA2B (epsilon 2)): acts upstream of or within, IMP PMID:16157280
- Iglon5 (IgLON family member 5): acts upstream of or within, IMP PMID:38657185

Further genes annotated to more specific terms (41):
- Brinp1 (bone morphogenic protein/retinoic acid inducible neural specific 1)
- Dbi (diazepam binding inhibitor)
- Esr2 (estrogen receptor 2 (beta))
- Eif4g1 (eukaryotic translation initiation factor 4, gamma 1)
- Fbxl20 (F-box and leucine-rich repeat protein 20)
- Rps6kb1 (ribosomal protein S6 kinase B1)
- Pde8b (phosphodiesterase 8B)
- Asic4 (acid-sensing ion channel family member 4)
- Spire1 (spire type actin nucleation factor 1)
- Nr2e1 (nuclear receptor subfamily 2, group E, member 1)
- Taar4 (trace amine-associated receptor 4)
- Lypd1 (Ly6/Plaur domain containing 1)
- Mecp2 (methyl CpG binding protein 2)
- Ankfn1 (ankyrin-repeat and fibronectin type III domain containing 1)
- Slitrk4 (SLIT and NTRK-like family, member 4)
- Gng7 (guanine nucleotide binding protein (G protein), gamma 7)
- Neurod2 (neurogenic differentiation 2)
- Htr2c (5-hydroxytryptamine (serotonin) receptor 2C)
- Grik2 (glutamate receptor, ionotropic, kainate 2 (beta 2))
- Usp46 (ubiquitin specific peptidase 46)
- Slc1a1 (solute carrier family 1 (neuronal/epithelial high affinity glutamate transporter, system Xag), member 1)
- Dpp4 (dipeptidylpeptidase 4)
- Large1 (LARGE xylosyl- and glucuronyltransferase 1)
- Mdk (midkine)
- Vdac3 (voltage-dependent anion channel 3)
- Asic1 (acid-sensing ion channel 1)
- Bcl2 (B cell leukemia/lymphoma 2)
- Morc1 (microrchidia 1)
- Eif4e (eukaryotic translation initiation factor 4E)
- Gabra5 (gamma-aminobutyric acid type A receptor subunit alpha 5)
- Vdac1 (voltage-dependent anion channel 1)
- Oxt (oxytocin)
- Deaf1 (DEAF1, transcription factor)
- Htr1a (5-hydroxytryptamine (serotonin) receptor 1A)
- Grm7 (glutamate receptor, metabotropic 7)
- Drd1 (dopamine receptor D1)
- Adcyap1 (adenylate cyclase activating polypeptide 1)
- Penk (preproenkephalin)
- Kctd16 (potassium channel tetramerisation domain containing 16)
- Mapk8ip2 (mitogen-activated protein kinase 8 interacting protein 2)
- Als2 (alsin Rho guanine nucleotide exchange factor)

Identifier: GO:0042596
Synonyms: physiological fear response
Parent terms: is a multicellular organismal response to stress
Child terms with annotated genes: behavioral fear response (47)
